Gene set: Amino Acid Metabolism, Inborn Errors
Species: Homo sapiens
Database: Enrichr library DisGeNET
Set type: genes associated with a disease
Resource: https://www.disgenet.org

Genes (19):
AHCY, ALDH6A1, ARG1, ARID4B, CSF2, D2HGDH, EIF2AK4, GAMT, GCLC, GLUL, LAMC2, MAT1A, OAT, PAH, PRODH, PSPH, SECISBP2, SLC7A7, XPC
